Organism: Rattus norvegicus
Source: Rat Genome Database disease ontology annotations
Further genes annotated only to more specific terms: 389
Evidence codes: ISO sequence orthology

Genes annotated directly (74):
- Nlrp3 (NLR family, pyrin domain containing 3): ISO from ClinVar PMID:11687797
- Col3a1 (collagen type III alpha 1 chain): ISO from ClinVar PMID:20301667
- Acad9 (acyl-CoA dehydrogenase family, member 9): ISO from ClinVar PMID:16199547
- Chd5 (chromodomain helicase DNA binding protein 5): ISO from ClinVar PMID:25741868
- Polr3a (RNA polymerase III subunit A): ISO from ClinVar PMID:25741868
- mt-Co1 (cytochrome c oxidase I, mitochondrial): ISO from ClinVar PMID:15647368
- Ptpn11 (protein tyrosine phosphatase, non-receptor type 11): ISO from ClinVar PMID:24451042
- Mks1 (MKS transition zone complex subunit 1): ISO from ClinVar PMID:16415886
- Mvk (mevalonate kinase): ISO from ClinVar PMID:11313769
- Camsap1 (calmodulin regulated spectrin-associated protein 1): ISO from ClinVar PMID:25741868
- Nbas (NBAS subunit of NRZ tethering complex): ISO from ClinVar PMID:25741868
- Ep300 (EP300 lysine acetyltransferase): ISO from ClinVar PMID:25741868
- Adamts10 (ADAM metallopeptidase with thrombospondin type 1 motif, 10): ISO PMID:36216203
- Polg (DNA polymerase gamma, catalytic subunit): ISO from ClinVar PMID:15477547
- Pold1 (DNA polymerase delta 1, catalytic subunit): ISO from ClinVar PMID:25741868
- Chrnb2 (cholinergic receptor nicotinic beta 2 subunit): ISO from ClinVar PMID:26467025
- Foxg1 (forkhead box G1): ISO from ClinVar PMID:19578037
- Hexb (hexosaminidase subunit beta): ISO from ClinVar PMID:25741868
- Scn4a (sodium voltage-gated channel alpha subunit 4): ISO from ClinVar PMID:1310898
- Tubb3 (tubulin, beta 3 class III): ISO from ClinVar PMID:25741868
- Mgme1 (mitochondrial genome maintenance exonuclease 1): ISO from ClinVar PMID:25058219
- Kdm5c (lysine demethylase 5C): ISO from ClinVar PMID:19826449
- mt-Atp6 (ATP synthase 6, mitochondrial): ISO from ClinVar PMID:28027978
- Epg5 (ectopic P-granules 5 autophagy tethering factor): ISO from ClinVar PMID:25741868
- Col11a2 (collagen type XI alpha 2 chain): ISO from ClinVar PMID:15922184
- Mitf (melanocyte inducing transcription factor): ISO from ClinVar PMID:10578055
- Ptch1 (patched 1): ISO from ClinVar PMID:25637381
- Tnfrsf13b (TNF receptor superfamily member 13B): ISO from ClinVar PMID:17697196
- Etfdh (electron transfer flavoprotein dehydrogenase): ISO from ClinVar PMID:16510302
- Tyr (tyrosinase): ISO from ClinVar PMID:20861488
- Edn1 (endothelin 1): ISO PMID:18442442
- Chd2 (chromodomain helicase DNA binding protein 2): ISO from ClinVar PMID:25741868
- Tpp1 (tripeptidyl peptidase 1): ISO from ClinVar PMID:28492532
- Oca2 (OCA2 melanosomal transmembrane protein): ISO from ClinVar PMID:10905897
- Stk11 (serine/threonine kinase 11): ISO from ClinVar PMID:25741868
- Scnn1b (sodium channel epithelial 1 subunit beta): ISO from ClinVar PMID:25741868
- Wwox (WW domain-containing oxidoreductase): ISO from ClinVar PMID:16199547
- Rtn4ip1 (reticulon 4 interacting protein 1): ISO from ClinVar PMID:25741868
- Aco2 (aconitase 2): ISO from ClinVar PMID:25741868
- Btd (biotinidase): ISO from ClinVar PMID:10206677
- Gba1 (glucosylceramidase beta 1): ISO from ClinVar PMID:10079102
- Mecr (mitochondrial trans-2-enoyl-CoA reductase): ISO from ClinVar PMID:17576681
- Pex6 (peroxisomal biogenesis factor 6): ISO from ClinVar PMID:15542397
- Opa1 (OPA1, mitochondrial dynamin like GTPase): ISO from ClinVar PMID:11440988
- Mau2 (MAU2 sister chromatid cohesion factor): ISO from ClinVar PMID:25741868
- Abca4 (ATP binding cassette subfamily A member 4): ISO from ClinVar PMID:10958763
- Shank3 (SH3 and multiple ankyrin repeat domains 3): ISO from ClinVar PMID:25188300
- Sos1 (SOS Ras/Rac guanine nucleotide exchange factor 1): ISO from ClinVar PMID:25741868
- Alms1 (ALMS1, centrosome and basal body associated protein): ISO from ClinVar PMID:28492532
- mt-Nd1 (NADH dehydrogenase 1, mitochondrial): ISO from ClinVar PMID:21144833
- Cc2d1a (coiled-coil and C2 domain containing 1A): ISO from ClinVar PMID:25741868
- Yars2 (tyrosyl-tRNA synthetase 2): ISO from ClinVar PMID:25741868
- Myo7a (myosin VIIA): ISO from ClinVar PMID:18181211
- Kcna2 (potassium voltage-gated channel subfamily A member 2): ISO from ClinVar PMID:25741868
- Ildr1 (immunoglobulin-like domain containing receptor 1): ISO from ClinVar PMID:24033266
- Camk2d (calcium/calmodulin-dependent protein kinase II delta): ISO from ClinVar PMID:25741868
- Sugct (succinylCoA:glutarate-CoA transferase): ISO from ClinVar PMID:18925613
- Pmp22 (peripheral myelin protein 22): ISO from ClinVar PMID:26467025
- Ager (advanced glycosylation end product-specific receptor): ISO PMID:19277685
- Kif1a (kinesin family member 1A): ISO from ClinVar PMID:25265257
- Nf1 (neurofibromin 1): ISO from ClinVar PMID:10712197
- Gjb2 (gap junction protein, beta 2): ISO from ClinVar PMID:10376574
- Fbn2 (fibrillin 2): ISO from ClinVar PMID:24033266
- Letm1 (leucine zipper and EF-hand containing transmembrane protein 1): ISO from ClinVar PMID:25741868
- Mylk (myosin light chain kinase): ISO from ClinVar PMID:25741868
- Slc6a8 (solute carrier family 6 member 8): ISO from ClinVar PMID:25741868
- Mpo (myeloperoxidase): ISO from ClinVar PMID:15108282
- Chd7 (chromodomain helicase DNA binding protein 7): ISO from ClinVar PMID:16155193
- Acadm (acyl-CoA dehydrogenase medium chain): ISO from ClinVar PMID:11346377
- Wfs1 (wolframin ER transmembrane glycoprotein): ISO from ClinVar PMID:10521293
- Afg3l2 (AFG3 like matrix AAA peptidase subunit 2): ISO from ClinVar PMID:32219868
- Emc1 (ER membrane protein complex subunit 1): ISO from ClinVar PMID:25741868
- Stra6 (signaling receptor and transporter of retinol STRA6): ISO from ClinVar PMID:19839040
- Pax6 (paired box 6): ISO from CTD PMID:12721955

Genes annotated directly: ISO from ClinVar (20):
Ash1l, Bcap31, Dyrk1a, Gatad2b, Gli2, Grin2d, Hnrnpu, Ifih1, Ltbp4, Mbd5, Msto1, mt-Cytb, mt-Nd4, Pls1, Prps1, Scn8a, Sqstm1, Tcf4, Uchl1, Vps13b

Disease: optic nerve disease
A cranial nerve disease that is located in the optic nerve.
Identifier: DOID:1891
Synonyms: cranial nerve II diseases; cranial nerve II disorder; disorder of the second nerve; Neural Optical Lesion; neural-optical lesions; Optic Disk Disorder
Parent terms: is a eye disease; is a cranial nerve disease
Child terms with annotated genes: bilateral optic nerve hypoplasia (1); anterior ischemic optic neuropathy (11); optic neuritis (49); low tension glaucoma (15); optic disk drusen (7); papilledema (8); optic nerve neoplasm (3); optic atrophy (301); Roifman-Chitayat Syndrome (2); Short Stature, Optic Nerve Atrophy, and Pelger-Huet Anomaly (1); Retinal Dystrophy, Optic Nerve Edema, Splenomegaly, Anhidrosis, and Migraine Headache Syndrome (1); Optic Nerve Injuries (53)
